Pathway: Erythropoietin activates RAS
Species: Rattus norvegicus
Database: Reactome, Enrichment Map gene sets
Identifier: 10186985
Note: members projected from human orthologs

Genes (10):
- Crkl (CRK like proto-oncogene, adaptor protein)
- Jak2 (Janus kinase 2)
- Irs2 (insulin receptor substrate 2)
- Epor (erythropoietin receptor)
- Grb2 (growth factor receptor bound protein 2)
- Lyn (LYN proto-oncogene, Src family tyrosine kinase)
- Vav1 (vav guanine nucleotide exchange factor 1)
- Shc1 (SHC adaptor protein 1)
- Rapgef1 (Rap guanine nucleotide exchange factor 1)
- Epo (erythropoietin)
